# chromosome segregation

Organism: Caenorhabditis elegans
Source: Gene Ontology annotations
Aspect: biological process
Evidence codes: IBA biological aspect of ancestor; IEA electronic annotation; IGI genetic interaction; IMP mutant phenotype

The process in which genetic material, in the form of chromosomes, is organized into specific structures and then physically separated and apportioned to two or more sets. In eukaryotes, chromosome segregation begins with the condensation of chromosomes, includes chromosome separation, and ends when chromosomes have completed movement to the spindle poles.

Genes annotated directly (18):
- air-2 (Aurora/IPL1-related protein kinase 2): involved in, IMP PMID:10983970; IMP PMID:11050384
- dpy-28 (Condensin complex subunit 1): involved in, IMP PMID:18198337
- baf-1 (Barrier-to-autointegration factor 1): involved in, IMP PMID:10908652
- zyg-12 (Zygote defective protein 12): involved in, IMP PMID:14697201
- klp-17 (Kinesin motor domain-containing protein): involved in, IMP PMID:10722848
- him-6 (RecQ-like DNA helicase blm-1): involved in, IGI with top-3A PMID:11856370
- atx-2 (Ataxin-2 homolog;Sm domain-containing protein): involved in, IMP PMID:27689799
- klp-15 (Kinesin motor domain-containing protein): involved in, IMP PMID:10722848
- lem-2 (LEM protein 2): involved in, IGI with emr-1 PMID:12684533
- klp-3 (Kinesin-like protein;Kinesin-like protein klp-3): involved in, IMP PMID:10722848
- him-1 (Structural maintenance of chromosomes protein 1): involved in, IMP PMID:12808038; IEA
- ska-1 (SKA complex subunit 1): involved in, IEA; IBA
- bir-1 (Chromosomal passenger complex protein bir-1): involved in, IMP PMID:10983970; IBA
- dnc-2 (putative dynactin subunit 2): involved in, IMP PMID:9778526
- dnc-1 (Dynactin subunit 1;Dynein associated protein domain-containing protein): involved in, IMP PMID:9778526
- tam-1 (RING-type domain-containing protein): involved in, IMP PMID:10580003
- emr-1 (Emerin homolog 1): involved in, IGI with lem-2 PMID:12684533
- knl-1 (Outer kinetochore KNL1 complex subunit knl-1): involved in, IMP PMID:15371340

Genes annotated directly: involved in, IBA (6):
bir-2, F30F8.10, K10D2.8, nud-2, tlk-1, top-1

Further genes annotated to more specific terms (147):
air-1 apc-11 atl-1 bmk-1 brc-1 bub-1 C09H5.7 capg-1 capg-2 ccep-290 cdc-14 cdl-1 cep-1 cin-4 cls-1 cls-2 cls-3 cpar-1 csc-1 csr-1 cul-2 cyb-3 cyk-4 czw-1 dpy-26
dpy-27 ebp-1 ebp-2 ebp-3 elc-1 eri-1 F20D6.9 F25B3.4 F52H3.6 fcd-2 gcna-1 gei-17 gip-1 gpr-1 gpr-2 gskl-1 gsp-3 gsp-4 hcp-1 hcp-2 hcp-3 hcp-4 hcp-6 him-10 him-14
him-18 him-3 him-5 him-8 his-69 his-70 his-71 his-72 his-74 htp-1 htp-2 htp-3 ify-1 kbp-1 kbp-2 kbp-3 kbp-4 kle-2 klp-18 klp-19 klp-7 knl-3 lem-3 lin-5 lis-1
lpin-1 maph-9 mcm-7 mel-28 mis-12 mix-1 msh-5 ndc-80 npp-10 npp-13 npp-20 paa-1 plk-1 pph-1 pph-4.1 pptr-2 pzf-1 R05D3.12 R06C7.2 rack-1 rbx-1 rde-2 rde-3 rec-8 rmd-1
rmh-1 rmif-2 rod-1 rsa-1 scc-1 scc-2 scc-3 sdc-3 sep-1 slx-1 smc-4 smo-1 smz-1 smz-2 spd-1 spd-3 spdl-1 spe-6 syp-2 syp-3 syp-4 syp-5 szy-2 szy-20 T16G12.7
tac-1 tbg-1 tofu-6 top-2 top-3A tpxl-1 wapl-1 xpf-1 ZC155.2 zen-4 zhp-1 zhp-2 zhp-3 zhp-4 zim-1 zim-2 zim-3 ZK354.9 ZK430.5 zyg-1 zyg-11 zyg-9

Identifier: GO:0007059
Synonyms: chromosome division
Parent terms: is a cell cycle process
Child terms with annotated genes: spindle assembly (31); chromosome separation (20); nuclear chromosome segregation (145)
